Joubert syndrome 4
Rattus norvegicus, Rat Genome Database disease ontology annotations

A Joubert syndrome that has material basis in deletions of the NPHP1 gene on chromosome 2q13.

Identifier: DOID:0110999
Synonyms: JBTS4; Joubert syndrome with renal defect
Parent terms: is a Joubert syndrome; is a cystic kidney disease; is a retinal degeneration
Evidence codes: ISO sequence orthology

Genes annotated directly (3):
- Ahi1 (Abelson helper integration site 1): ISO PMID:17409309
- Nphp1 (nephrocystin 1): ISO from CTD; ISO from OMIM; ISO from ClinVar PMID:10620543; 1 more
- Nphp4 (nephrocystin 4): ISO PMID:15776426
